Organism: Homo sapiens
Source: GenCC gene-disease validity submissions

Genes (1):
- IKZF1 (IKAROS family zinc finger 1): supportive (autosomal dominant, Orphanet) PMID:32845957

Disease: combined immunodeficiency due to dimerization defective IKAROS mutation
Identifier: MONDO:0979288
